Organism: Homo sapiens
Source: Harmonizome dataset PFOCR Pathway Figure Associations 2023
Set type: pathway

Genes (12):
IRS1, MAPKAP1, MDM2, MLST8, MTOR, PDK1, PDK2, PTEN, RHEB, RICTOR, TSC1, TSC2

Set: PMC2997737__F1
AKT/MTOR pathway (Pathway Figure Optical Character Recognition, )
Study: PMC2997737
Link: https://pfocr.wikipathways.org/figures/PMC2997737__F1.html
